# QRS complex feature

Organism: Homo sapiens
Source: DisGeNET, all sources
Class: Finding

Score 0.1 to 0.3 (41):
AMPD3, MPPED2, CACNB2, CASQ2, CLCN6, GSS, HIVEP1, HLF, MAPT, MITF, NFIA, PRKCA, SCN5A, SCN10A, STRN, TBX5, TKT, WIPF1, FADS2, LITAF, GOSR2, EXOG, KLF12, CAND2, LRCH1,
LRIG1, SIPA1L1, SETBP1, USP25, CRIM1, HEATR5B, PRDM16, FHOD3, CPEB4, LRMDA, NSRP1, TRIM63, SLC25A26, VTI1A, LNCAROD, CASC20

UMLS: C0429097
